Osteogenesis imperfecta, type 3
Homo sapiens, Harmonizome dataset CTD Gene-Disease Associations

Osteogenesis imperfecta type III is a severe type of osteogenesis imperfecta (OI; see this term), a genetic disorder characterized by increased bone fragility, low bone mass and susceptibility to bone fractures. The main signs of type III include very short stature, a triangular face, severe scoliosis, grayish sclera, and dentinogenesis imperfecta (DI; see this term). (Orphanet Rare Disease Ontology, Orphanet_216812)

Link: http://ctdbase.org/detail.go?type=disease&acc=MESH:C536044
Set type: disease
Association: gene-disease associations by manual literature curation
Measurement: association by literature curation

Genes (2):
- COL1A2 (collagen type I alpha 2 chain)
- COL1A1 (collagen type I alpha 1 chain)
